Organism: Rattus norvegicus
Source: Rat Genome Database disease ontology annotations
Evidence codes: ISO sequence orthology

Genes annotated directly (1):
- Mmp13 (matrix metallopeptidase 13): ISO from CTD; ISO from OMIM; ISO from ClinVar PMID:25741868

Disease: Metaphyseal Chondrodysplasia, Spahr Type
Identifier: DOID:9004907
Synonyms: MDST; METAPHYSEAL DYSPLASIA, SPAHR TYPE
Parent terms: is a Metaphyseal Chondrodysplasia
